GO term: protein retention in Golgi apparatus
Species: Drosophila melanogaster
Database: Gene Ontology annotations
Description: The retention of proteins within the Golgi apparatus. Golgi-localized carbohydrate-modifying enzymes have a short N-terminal domain that faces the cytosol, a single transmembrane alpha helix, and a large C-terminal domain that faces the Golgi lumen and that contains the catalytic site. How the membrane-spanning alpha helix in a Golgi enzyme causes its localization and prevents its movement to the plasma membrane is not known.
Identifier: GO:0045053
Synonyms: protein-Golgi retention; retention of protein in Golgi
Parent terms: is a maintenance of protein location in cell; part of protein localization to Golgi apparatus
Aspect: biological process
Evidence codes: IBA biological aspect of ancestor

Genes annotated directly (1):
- Cog7 (Component of oligomeric golgi complex 7): involved in, IBA
